Relations of Homo sapiens HOXD11 in curated interaction databases, through Pathway Commons

HOXD11 interacts with CIC (BioGRID) [PMID 29844126]; HMGB1 (BioGRID) [PMID 8890171]; LYPLA1 (BioGRID) [PMID 33961781]; MAN2C1 (BioGRID) [PMID 33961781]; MEIS1 (HPRD) [PMID 9343407]; PAX9 (IntAct/BioGRID) [PMID 35140242]; PRKD1 (BioGRID) [PMID 33961781]; S100A2 (BioGRID) [PMID 33961781]; S100P (BioGRID) [PMID 33961781]; TNIP2 (BioGRID) [PMID 27609421].